AZ6102
Homo sapiens, Probes & Drugs

Targets (6):
- PARP14 (poly(ADP-ribose) polymerase family member 14): biochemical pActivity 5.52
- PARP2 (poly(ADP-ribose) polymerase 2): biochemical pActivity 6.0
- TNKS (tankyrase): inhibitor; biochemical pActivity 8.22
- PARP1 (poly(ADP-ribose) polymerase 1): biochemical pActivity 5.8
- PARP15 (poly(ADP-ribose) polymerase family member 15): biochemical pActivity 4.59
- TNKS2 (tankyrase 2): inhibitor; biochemical pActivity 9.27
